cyclic-nucleotide phosphodiesterase activity
Candida dubliniensis CD36, Gene Ontology annotations

Catalysis of the reaction: a nucleoside cyclic phosphate + H2O = a nucleoside phosphate.

Identifier: GO:0004112
Parent terms: is a phosphoric diester hydrolase activity
Child terms with annotated genes: 3',5'-cyclic-nucleotide phosphodiesterase activity (2)
Aspect: molecular function
Evidence codes: IEA electronic annotation

Genes annotated directly (1):
- CD36_32230 (2',3'-cyclic-nucleotide 3'-phosphodiesterase): enables, IEA

Further genes annotated to more specific terms (2):
- PDE1 (3',5'-cyclic-nucleotide phosphodiesterase PDE1)
- PDE2 (3',5'-cyclic-nucleotide phosphodiesterase)
